eye blink reflex (GO:0060082)
Mus musculus, miEAA, GO Annotations indirect mature

microRNAs (2):
mmu-miR-129-5p, mmu-miR-541-5p
